Organism: Rattus norvegicus
Source: Alliance of Genome Resources disease annotations
Further genes annotated only to more specific terms: 2457
Evidence codes: IDA direct assay; IEA electronic annotation; IEP expression pattern; IMP mutant phenotype

Associated genes (57):
- Cyp2c6 (cytochrome P450, family 2, subfamily C, polypeptide 6): implicated via orthology, IEA based on CYP2C19 (Hsa)
- Pla2g4a (phospholipase A2 group 4A): implicated via orthology, IEA based on PLA2G4A (Hsa)
- Vwf (von Willebrand factor): marker, IEP PMID:9790822
- Xdh (xanthine dehydrogenase): implicated, IDA PMID:18629585
- Cftr (CF transmembrane conductance regulator): implicated via orthology, IEA based on CFTR (Hsa)
- Bmp4 (bone morphogenetic protein 4): marker via orthology, IEA based on BMP4 (Hsa) | marker, IEP PMID:17161201; IEP PMID:22027561
- Hdac8 (histone deacetylase 8): marker via orthology, IEA based on HDAC8 (Hsa)
- Slco1b2 (solute carrier organic anion transporter family member 1B2): marker via orthology, IEA based on SLCO1B3 (Hsa)
- Ern1 (endoplasmic reticulum to nucleus signaling 1): implicated, IMP PMID:31836774
- F5 (coagulation factor V): marker, IEP PMID:19458308
- Ccn2 (cellular communication network factor 2): marker, IEP PMID:32585450
- Cyp2c55 (cytochrome P450, family 2, subfamily c, polypeptide 55): implicated via orthology, IEA based on CYP2C19 (Hsa)
- F10 (coagulation factor X): marker, IEP PMID:19458308
- Ercc1 (ERCC excision repair 1, endonuclease non-catalytic subunit): marker via orthology, IEA based on ERCC1 (Hsa)
- Vcam1 (vascular cell adhesion molecule 1): implicated via orthology, IEA based on VCAM1 (Hsa)
- Col3a1 (collagen type III alpha 1 chain): marker, IEP PMID:12911538; IEP PMID:12691502
- Cd44 (CD44 molecule): marker via orthology, IEA based on CD44 (Hsa)
- Cyp1a1 (cytochrome P450, family 1, subfamily a, polypeptide 1): implicated via orthology, IEA based on CYP1A1 (Hsa)
- Tnfaip6 (TNF alpha induced protein 6): implicated, IMP PMID:22912904
- Msh3 (mutS homolog 3): implicated via orthology, IEA based on MSH3 (Hsa)
- Gli2 (GLI family zinc finger 2): marker via orthology, IEA based on GLI2 (Hsa) | marker, IEP PMID:25213187
- Cfd (complement factor D): marker, IEP PMID:12949072
- Dnmt1 (DNA methyltransferase 1): marker, IEP PMID:25256793
- Serpinh1 (serpin family H member 1): marker, IEP PMID:12691502; IEP PMID:32585450 | implicated, IMP PMID:12911538
- Cyp2c24 (cytochrome P450, family 2, subfamily c, polypeptide 24): implicated via orthology, IEA based on CYP2C19 (Hsa)
- F3 (coagulation factor III, tissue factor): marker, IEP PMID:19458308
- Mir17 (microRNA 17): marker via orthology, IEA based on MIR17 (Hsa)
- Runx3 (RUNX family transcription factor 3): implicated via orthology, IEA based on RUNX3 (Hsa)
- Mecp2 (methyl CpG binding protein 2): implicated via orthology, IEA based on MECP2 (Hsa)
- Slc26a9 (solute carrier family 26 member 9): implicated via orthology, IEA based on SLC26A9 (Hsa)
- Serpinc1 (serpin family C member 1): implicated via orthology, IEA based on SERPINC1 (Hsa)
- Slc9a3 (solute carrier family 9 member A3): implicated via orthology, IEA based on SLC9A3 (Hsa)
- Npsr1 (neuropeptide S receptor 1): implicated via orthology, IEA based on NPSR1 (Hsa)
- Serpine1 (serpin family E member 1): marker via orthology, IEA based on SERPINE1 (Hsa)
- Ager (advanced glycosylation end product-specific receptor): implicated, IDA PMID:23002359; IDA PMID:19759273 | marker, IEP PMID:23002359
- Xbp1 (X-box binding protein 1): marker, IEP PMID:31836774
- Shh (sonic hedgehog signaling molecule): implicated via orthology, IEA based on SHH (Hsa) | marker, IEP PMID:17161201 | marker via orthology, IEA based on SHH (Hsa)
- Tgfb1 (transforming growth factor, beta 1): marker, IEP PMID:28190234
- Kit (KIT proto-oncogene receptor tyrosine kinase): implicated via orthology, IEA based on KIT (Hsa)
- Hoxa13 (homeo box A13): marker, IEP PMID:17161201; IEP PMID:27079746
- Ephb2 (Eph receptor B2): marker, IEP PMID:19302865
- Msh6 (mutS homolog 6): implicated via orthology, IEA based on MSH6 (Hsa)
- Slc11a1 (solute carrier family 11 member 1): implicated via orthology, IEA based on SLC11A1 (Hsa)
- Fgfr2 (fibroblast growth factor receptor 2): marker, IEP PMID:26514922
- Gli3 (GLI family zinc finger 3): marker, IEP PMID:25213187; IEP PMID:27079746
- Cyp2c66 (cytochrome P450, family 2, subfamily c, polypeptide 66): implicated via orthology, IEA based on CYP2C19 (Hsa)
- Cxcr4 (C-X-C motif chemokine receptor 4): implicated via orthology, IEA based on CXCR4 (Hsa)
- Igf2 (insulin-like growth factor 2): marker via orthology, IEA based on IGF2 (Hsa)
- Tf (transferrin): implicated via orthology, IEA based on TF (Hsa)
- Apc (APC regulator of WNT signaling pathway): implicated via orthology, IEA based on APC (Hsa)
- Hoxd13 (homeo box D13): marker, IEP PMID:17161201; IEP PMID:27079746
- Ace (angiotensin I converting enzyme): implicated, IMP PMID:15770604
- Notch1 (notch receptor 1): implicated, IMP PMID:20056840
- Hes1 (hes family bHLH transcription factor 1): marker, IEP PMID:12949072
- Gdnf (glial cell derived neurotrophic factor): marker, IEP PMID:23334620
- Edn1 (endothelin 1): marker, IEP PMID:11285964
- Slc6a14 (solute carrier family 6 member 14): implicated via orthology, IEA based on SLC6A14 (Hsa)

Disease: gastrointestinal system disease
A disease of anatomical entity that is located in the gastrointestinal tract.
Identifier: DOID:77
Synonyms: alimentary system disease; Cholera Infantum; digestive system disease; digestive system diseases; digestive system disorder; Functional Gastrointestinal Disorder
Parent terms: is a disease of anatomical entity
Child terms with annotated genes: autoimmune disease of gastrointestinal tract (166); autosomal recessive cutis laxa type IC (1); diarrhea (32); gastroenteritis (287); pancreas disease (716); hepatobiliary disease (1336); mouth disease (538); intestinal disease (1107); appendix disease (2); esophageal disease (235); stomach disease (382); Gastrointestinal Motility Disorders (19); Digestive System Abnormalities (111); Digestive System Neoplasms (1304); Peritoneal Diseases (25); Gastrointestinal Neoplasms (1197); Digestive System Fistula (16); Gastrointestinal defects and immunodeficiency syndrome (1)
